Organism: Homo sapiens
Source: DisGeNET, curated associations
Class: Disease or Syndrome

Associated genes (4):
- NOTCH1 (notch receptor 1): score 0.70; CTD, GENOMICS_ENGLAND, ORPHANET; 4 papers
- SMAD6 (SMAD family member 6): score 0.40; ORPHANET; 1 papers
- NKX2-5 (NK2 homeobox 5): score 0.30; ORPHANET; 1 papers
- GATA5 (GATA binding protein 5): score 0.30; ORPHANET; 1 papers

Disease: Aortic Valve Disease 1
UMLS: C3887892
